ventral midline development
Drosophila melanogaster, Gene Ontology annotations

The process whose specific outcome is the progression of the ventral midline over time, from its formation to the mature structure. In protostomes (such as insects, snails and worms) as well as deuterostomes (vertebrates), the midline is an embryonic region that functions in patterning of the adjacent nervous tissue. The ventral midline in insects is a cell population extending along the ventral surface of the embryo and is the region from which cells detach to form the ventrally located nerve cords. In vertebrates, the midline is originally located dorsally. During development, it folds inwards and becomes the ventral part of the dorsally located neural tube and is then called the ventral midline, or floor plate.

Identifier: GO:0007418
Parent terms: is a animal gross anatomical part developmental process; part of central nervous system development
Aspect: biological process
Evidence codes: IMP mutant phenotype

Genes annotated directly (9):
- csw (corkscrew): involved in, IMP PMID:8948575
- en (engrailed): involved in, IMP PMID:16467357
- hh (hedgehog): involved in, IMP PMID:16467357
- jing (jing): involved in, IMP PMID:15511644
- lov (jim lovell): involved in, IMP PMID:16631157
- mam (mastermind): involved in, IMP PMID:22046261
- sim (single-minded): involved in, IMP PMID:17457927; IMP PMID:1760843
- Trc8 (TRC8 ring finger protein): involved in, IMP PMID:12032852
- wg (wingless): involved in, IMP PMID:16467357
